# Chromosome 8 monosomy 8p23 1

Organism: Homo sapiens
Source: Enrichr library Rare Diseases AutoRIF ARCHS4 Predictions
Set type: genes associated with a disease
Resource: https://amp.pharm.mssm.edu/geneshot/

Genes (200):
ABCA2, ABHD8, ABTB2, AC020983.5, AC021016.7, ACOD1, ADAM11, ADORA1, ADORA2A, AGAP3, AK5, AMPD3, APLP1, APRT, ASPNAT, CARNS1, CCL3, CCL3L1, CCL3L3, CD274, CD40, CDC42EP1, CDK18, CDKN1A, CERCAM,
CH507-9B2.1, CLCF1, CLDND1, CNDP1, CNP, CNTNAP1, CNTNAP4, CPLX1, CSF3, CTB-47B8.1, CTB-88F18.3, CTC-232H10.1, CTC-329H14.1, CXCL2, CXCL3, CXCL8, DBNDD2, DIRAS2, DOCK4, DUSP2, DUSP5, EEF1B2P4, EHD1, EHD4, ELK1,
EPHA2, EPOP, ERMN, FA2H, FAIM2, FBXO2, GADD45B, GAGE12B, GAS7, GPR132, GPR37, GPR84, GPRC5B, GRAMD1A, GRIN1, HAPLN2, HCN2, HELZ2, HLA-DRB8, ICAM1, IER3, IGSF8, IL10, IL15RA, IL1A,
IL1B, IL1RN, IL27, IL6, INHA, INSR, IPO8P1, IRAK2, KCNJ4, KCNJ9, KCNT1, KLC2, KMO, LGI3, LMTK1, LYNX1, MAG, MAP3K10, MAP6D1, MICALL1, MMP19, MOBP, MOG, MSC, MTURN,
MYRF, NCDN, NCS1, NEURL3, NFKB1, NFKB2, NFKBIE, NGEF, NINJ1, NIPAL4, OASL, OPALIN, PACSIN1, PAQR6, PDGFB, PEX5L, PFKFB3, PFKP, PGLS, PHF24, PHYHIP, PIM3, PKP4, PLAUR, PLEKHB1,
PLEKHH1, PLEKHM2, PLP1, PPIF, PPP2R2C, PRKAR1B, PRND, PRNP, PRR18, PTGDS, PTGS2, PVR, QDPR, RAPGEF5, RASL11A, RNF19B, RP11-221H10.2, RP11-259F16.3, RP11-365F18.1, RP11-454H13.1, RP11-534L20.4, RP11-57C19.2, RP4-595K12.1, RPL12P29, RPL31P49,
RPL37AP8, RPL7AP7, RPL9P7, RPS10P27, RPS12P27, RPS12P28, SAC3D1, SCN1B, SCN2B, SEPTIN4, SERPINB2, SIRPA, SLAMF1, SLAMF7, SLC17A7, SLC2A6, SNAP25, SNCB, SOCS3, SOD2, SPHK1, SPSB1, SPTBN4, SRC, SYN1,
SYN2, TICAM1, TJP2, TMEM144, TMEM151A, TMEM235, TMEM26, TMSB10P1, TNFAIP8, TNFRSF10D, TNFSF9, TNIP1, TNIP3, TOLLIP, TP53INP2, TPPP, TRAF1, TRIP10, TUBB4A, UBE2M, UCKL1, UPP1, VSNL1, WT1, ZC3H12A
